# copulation

Organism: Rattus norvegicus
Source: Gene Ontology annotations
Aspect: biological process
Evidence codes: IMP mutant phenotype

The act of sexual union between male and female, involving the transfer of sperm.

Genes annotated directly (2):
- Ar (androgen receptor): involved in, IMP PMID:15178162
- Abat (4-aminobutyrate aminotransferase): involved in, IMP PMID:8117236

Further genes annotated to more specific terms (13):
- Acvr2a (activin A receptor type 2A)
- Avpr1a (arginine vasopressin receptor 1A)
- Ddo (D-aspartate oxidase)
- Dnm3 (dynamin 3)
- Klk14 (kallikrein related-peptidase 14)
- Oprm1 (opioid receptor, mu 1)
- Oxt (oxytocin/neurophysin I prepropeptide)
- Oxtr (oxytocin receptor)
- P2rx1 (purinergic receptor P2X 1)
- Serpina5 (serpin family A member 5)
- Serpine2 (serpin family E member 2)
- Tacr1 (tachykinin receptor 1)
- Tgm4 (transglutaminase 4)

Identifier: GO:0007620
Parent terms: is a mating behavior
Child terms with annotated genes: insemination (13); penile erection (1)
